Disease: hypermethioninemia due to adenosine kinase deficiency
Species: Rattus norvegicus
Database: Alliance of Genome Resources disease annotations
Description: A hypermethioninemia characterized by autosomal recessive inheritance of developmental delay, early-onset seizures, mild dysmorphic features, and characteristic biochemical anomalies, including persistent hypermethioninemia that has material basis in homozygous mutation in the ADK gene on chromosome 10q22.
Identifier: DOID:0111038
Synonyms: ADENOSINE KINASE DEFICIENCY; ADK hypermethioninemia; ADK-related condition; autosomal recessive mental retardation 8; hypermethioninemia encephalopathy due to adenosine kinase deficiency; hypermethioninemia encephalopathy due to ADK deficiency
Parent terms: is a hypermethioninemia; is a intellectual disability; is a visual epilepsy; is a Developmental Disabilities
Evidence codes: IEA electronic annotation

Associated genes (1):
- Adk (adenosine kinase): implicated via orthology, IEA based on ADK (Hsa)
